Organism: Rattus norvegicus
Source: miEAA, miRBase Seed family mature

microRNAs (1):
rno-miR-21-3p

microRNA set: AACAGCA
